Organism: Homo sapiens
Source: Harmonizome dataset DisGeNET Gene-Disease Associations
Set type: disease
Association: gene-disease associations curated from genetic association studies
Measurement: genetic association by data aggregation from genome-wide association and other genetic association studies

Genes (43):
- APOL1 (apolipoprotein L1)
- ARSA (arylsulfatase A)
- ARVCF (ARVCF delta catenin family member)
- CHRD (chordin)
- CHRNA7 (cholinergic receptor nicotinic alpha 7 subunit)
- CLDN5 (claudin 5)
- CLTC (clathrin heavy chain)
- COMT (catechol-O-methyltransferase)
- CRKL (CRK like proto-oncogene, adaptor protein)
- DGCR2 (DiGeorge syndrome critical region gene 2)
- DGCR6 (DiGeorge syndrome critical region gene 6)
- DGCR6L (DiGeorge syndrome critical region gene 6 like)
- DGCR8 (DGCR8 microprocessor complex subunit)
- EDN1 (endothelin 1)
- EDNRA (endothelin receptor type A)
- ESS2 (ess-2 spliceosome associated protein)
- FGF8 (fibroblast growth factor 8)
- GCOM1 (GCOM1, MYZAP-POLR2M combined locus)
- GP1BB (glycoprotein Ib platelet subunit beta)
- GSC2 (goosecoid homeobox 2)
- HIRA (histone cell cycle regulator)
- JMJD1C (jumonji domain containing 1C)
- MAPK1 (mitogen-activated protein kinase 1)
- MBD5 (methyl-CpG binding domain protein 5)
- MED15 (mediator complex subunit 15)
- MRPL40 (mitochondrial ribosomal protein L40)
- MYZAP (myocardial zonula adherens protein)
- POLR2M (RNA polymerase II subunit M)
- PRDM9 (PR/SET domain 9)
- PRICKLE1 (prickle planar cell polarity protein 1)
- PRODH (proline dehydrogenase 1)
- RANBP1 (RAN binding protein 1)
- RREB1 (ras responsive element binding protein 1)
- SEC24C (SEC24 homolog C, COPII component)
- SEPTIN5 (septin 5)
- SLC25A1 (solute carrier family 25 member 1)
- SLC7A4 (solute carrier family 7 member 4)
- SNAP29 (synaptosome associated protein 29)
- TBX1 (T-box transcription factor 1)
- TBX3 (T-box transcription factor 3)
- TBX5 (T-box transcription factor 5)
- TRAPPC10 (trafficking protein particle complex subunit 10)
- UFD1 (ubiquitin recognition factor in ER associated degradation 1)

Set: Shprintzen Syndrome
Link: https://www.disgenet.org/browser/0/1/0/C0220704
